GO term: Shu complex
Species: Saccharomyces cerevisiae S288C
Database: Gene Ontology annotations
Description: A protein complex involved in error-free DNA post-replication repair (PRR). In Saccharomyces cerevisiae the complex contains Csm2p, Psy3p, Shu1p, and Shu2p.
Identifier: GO:0097196
Parent terms: is a protein-containing complex
Aspect: cellular component
Evidence codes: IDA direct assay; IEA electronic annotation; IPI physical interaction

Genes annotated directly (4):
- SHU1 (Shu1p): part of, IPI with CSM2 PMID:15654096; IPI with SHU2 PMID:15654096; IPI with PSY3 PMID:15654096; IPI PMID:22749910; 1 more
- SHU2 (Shu2p): part of, IPI with SHU1 PMID:15654096; IPI with CSM2 PMID:15654096; IPI with PSY3 PMID:15654096; IPI PMID:22749910; 1 more
- PSY3 (Psy3p): part of, IPI with CSM2 PMID:15654096; IPI PMID:22749910; IDA PMID:23575680; IEA
- CSM2 (Csm2p): part of, IPI with SHU2 PMID:15654096; IPI with PSY3 PMID:15654096; IPI PMID:22749910; IDA PMID:23575680; 1 more
